Organism: Homo sapiens
Source: Harmonizome dataset GO Biological Process Annotations 2023
Set type: biological process
Association: gene-biological process associations from curated gene annotations
Measurement: association by literature curation

Genes (55):
ZFP64 BMP2 SACK1D DLG5 LRP6 LEF1 HEY2 FOXF2 WNT4 SOX9 HTR2B SEMA3C HIF1A ROCK1 AMELX TGFBR3 IGF1 CTNNB1 S100A4 WNT5A HGF HMGA2 HEYL FGFR2 RANBP3L
FGFR1 AKNA ISL1 NOG TGFB2 FOXC1 SMAD4 ROCK2 DDX17 TBX20 TGFBR1 SNAI2 FBXL17 BMP7 SLC39A10 GSK3B TRIM28 RBPJ CUL7 OTUD5 SNAI1 HNRNPAB NOTCH1 LOXL2 LOXL3
LIMS1 DDX5 NOTCH4 TGFB1 MEF2C

Gene set: mesenchymal cell differentiation
The process in which a relatively unspecialized cell acquires specialized features of a mesenchymal cell. A mesenchymal cell is a loosely associated cell that is part of the connective tissue in an organism. Mesenchymal cells give rise to more mature connective tissue cell types. (Gene Ontology, GO_0048762)
Link: http://amigo.geneontology.org/amigo/term/GO_0048762
